# CLEC7A (Dectin-1) signaling

Organism: Homo sapiens
Source: Harmonizome dataset Reactome Pathways 2024
Set type: pathway
Association: protein-pathway associations from curated pathways
Measurement: association by literature curation

Genes (87):
TAB1 UBA3 RELA PSMD11 PSMD8 PSMD6 UBB PPP3R1 PSMA3 CASP8 UBE2M PSMB2 SEM1 PSMA2 CARD9 CUL1 ADRM1 PSMD12 PSMC1 PSMD3 PSMC6 UBE2N NFKB1 AHCYL1 PSMA7
IL1B ITPR1 CCL17 PSMC4 IKBKG PSMA5 UBE2D2 IKBKB PDPK1 UBA52 NFKB2 PSMD2 CHUK PRKCD PSMD14 PPP3CA TAB2 PSMB4 SKP1 MAP3K14 TAB3 BTRC FBXW11 PSMD7 NFATC2
PSMB5 CLEC7A UBE2V1 MALT1 PSMA6 CALM1 PYCARD NFATC3 SRC CCL22 CARD11 NFKBIA PSMB6 PSMB3 NFATC1 CDC34 UBC RELB UBE2D1 BCL10 TRAF6 MAP3K7 PPP3CB PSMC2 PSMD13
ITPR2 PSMA4 PLCG2 PSMB7 PSMC5 PSMD1 PSMC3 PSMB1 SYK PSMA1 ITPR3 RPS27A

Link: https://reactome.org/PathwayBrowser/#/R-HSA-5607764
